Dmel\CG31627 (uncharacterized protein)
Drosophila melanogaster, TFLink, small- and large-scale evidence

Targets (58):
Adck1, anne, Arl4, Asator, bbx, CenG1A, CG11870-RC, CG11872-RA, CG13016, CG13018, CG1888, CG2698, CG32017, CG42550-RA, CG4338, CG8320, CHMP2B, Cp190, Crk, Dic1, did, Dp1, eIF2Bbeta, Elp6, Eno,
fws, gw, HmgZ, Hsp27, imd, isoQC, jigr1, Keap1, Kif3C, Kmn2, l(2)gd1, Mkk4, mRpS23, ND-MWFE, Nuak, Nup37, Pex11, PlexB, prage, Pss, Reps, Rnf11, RpL24, RpS27, Rrp40,
Slip1, SLIRP2, Sox102F, Tcs5, TppII, Ugalt, unc-5, Zip102B
